Disease: male breast cancer
Species: Homo sapiens
Database: Rat Genome Database disease ontology annotations
Description: A breast cancer that occurs in males.
Identifier: DOID:1614
Synonyms: malignant neoplasm of male breast
Parent terms: is a breast cancer; is a Male Breast Neoplasms
Child terms with annotated genes: Breast Cancer, Familial Male (1)
Evidence codes: IAGP association of genotype and phenotype

Genes annotated directly (1):
- CHEK2 (checkpoint kinase 2): susceptibility, IAGP PMID:11967536

Shown not to apply (2):
- CHEK2 : no association, IAGP PMID:17661168
- VDR (vitamin D receptor): no association, IAGP PMID:22331715

Further genes annotated to more specific terms (1):
- PALB2 (partner and localizer of BRCA2)
